GO term: protein-glutamic acid ligase activity, elongating
Species: Bos taurus
Database: Gene Ontology annotations
Description: Catalytic reaction :(L-glutamyl)n-L-gamma-glutamyl-L-glutamyl-[protein] + ATP + L-glutamate = (L-glutamyl)n+1-L-gamma-glutamyl-L-glutamyl-[protein] + ADP + H+ + phosphate.
Identifier: GO:0106438
Parent terms: is a protein-glutamic acid ligase activity
Aspect: molecular function
Evidence codes: IEA electronic annotation; ISS sequence or structural similarity

Genes annotated directly (2):
- TTLL9 (tubulin tyrosine ligase like 9): enables, ISS; IEA
- TTLL1 (TTL family tubulin polyglutamylase complex subunit L1): enables, ISS; IEA
